# Carcinoma renal cell clear-cell

Organism: Homo sapiens
Source: miEAA, MNDR precursor

microRNAs (11):
hsa-let-7g, hsa-mir-142, hsa-mir-187, hsa-mir-204, hsa-mir-21, hsa-mir-210, hsa-mir-217, hsa-mir-30a, hsa-mir-30c-2, hsa-mir-424, hsa-mir-584
